Organism: Homo sapiens
Source: ChEA3 tissue library, osteoblast
Content: genes co-expressed with the factor in samples of this tissue

Co-expressed genes (300):
PELI3, ABCC9, STK11, H2BC6, GUCD1, VSIG10, GFOD2, TAF8, PHLDB3, PIM3, DFFA, SERPINB9, MED9, GBP4, DVL2, HNRNPF, DAPK2, GSDMD, PEX26, EHMT2, DACT3, SEMA4D, ANKRD9, SLC19A3, APOBEC3G,
FRAT2, CIAO3, NELFA, RCC1, IRF7, SLC7A5P2, FCHO1, RAD1, COQ8A, MTG2, SHF, ACSF3, PLEKHJ1, CLN3, SMYD4, TYSND1, LRRC25, PYCARD, UBOX5, GRTP1, RBM23, DHODH, PLCXD1, AP5S1, PPP4C,
ANKLE1, SIPA1, LY6E, CYB5R5, SLC15A3, MX2, XXBAC-BPG246D15.9, ORM2, GPR37L1, NOA1, CROCCP2, TRMT9B, SEPTIN1, CASP1, TMEM154, BAX, PRKG2, FBXW5, ABHD8, IFITM1, PPP1R37, GUSBP2, BANP, SHOX, GYPC,
DOC2A, FBXL18, C19orf25, FEM1A, CNP, IBA57, SAMHD1, C2orf81, ACACB, TIPE1, RGMA, ZNF205, SLC38A9, CTD-2110K23.1, XPNPEP3, TKT, OGFR, HSD17B2, FANCE, BRF1, SPIRE2, TNIP2, KIFC3, PKD1L2, PANK2,
CTBP1, MFSD2B, TONSL, THAP11, AKR1B1, PDE3B, RP5-875O13.6, ABCC13, CCDC198, HOMER3, C8orf82, RPS9, XKR5, SFXN5, BARX2, CTSC, LLGL1, CRCP, RETREG3, TRIM69, WHAMM, CTB-50L17.10, IRF9, CYB5A, KIAA1958,
TIMM29, RGPD5, FLOT1, RAD51D, HECW1, EPSTI1, CLDN23, HSH2D, FZR1, FUZ, VPS51, RSRC1, H2BC5, MOCS3, RP4-682E18.1, TBPL2, PHYHD1, LAMC3, NOL9, RABL6, PFN3, CHST12, UBXN2A, ZNF483, CD82,
RP11-1023L17.2, PLEKHG6, DNAJC22, PINLYP, HLA-F, YBX1P9, HELZ2, RP11-452D2.2, ANKRD33, ZNF787, DTX3L, AUH, MITF, RSPH6A, NEK4, RP11-192H23.4, MRPS5, MAP2K7, SCLY, ACTR3C, STAR, AC008132.13, RPL13, XAB2, IFIH1,
EHMT1, ZNF99, ACSL5, RP11-346C16.6, GPX1, APBA3, ZBTB3, ZNF500, ASPSCR1, HELB, JADE2, CLMN, THAP4, TSPAN10, GLRX5, GUCY2D, MPG, DHTKD1, H4C14, H2BC12L, LRRC45, TMEM132A, CDHR3, RACK1, AKR1B1P7,
MYLKP1, PLAC8, SNAP47, EGLN2, CXorf49, CXorf49B, H3C15, H3C14, EMP2, TFDP2, IRF2BP1, CMPK2, PRMT7, IDH2, PDXK, RPL29P25, CPXM1, ABHD1, RP11-149F8.4, SULT2A1, IFI6, C15orf40, RP11-795A2.2, WDR13, RP11-467J12.3,
STEEP1, CORO1B, DTNB, SLC52A1, ETNK2, CDCA7L, AKIP1, MTRFR, RP11-15E1.6, HIP1R, TRIM14, ZNF385C, PRRG4, SLC37A2, KCNIP3, CYBA, EEF1D, E2F4, FKBP8, AACS, AP1M1, TSSC2, XPC, KEAP1, FYB1,
KCNG4, FRAT1, SART1, RP11-158N24.1, KCNJ8, CCL16, RFFL, LAP3, CCDC69, STMND1, CDKAL1, DNAJC19P6, H1-2, CNNM1, NDUFB9P1, NOTCH4, MPST, RP11-849H4.2, OR2AT4, TARS2, SULT1C2, ZNF584, RPUSD4, MCOLN2, NBPF9,
H1-10, RP11-19G24.1, SLC22A20P, BTN3A2, MAP2K2, PEX5, DNM1, ZNF90, SHE, PHACTR1, STAMBPL1, SOCS3, IER5L, RBM38, YBX1P7, MED29, ELF3, MUTYH, ZDHHC4P1, RPL28, USP33, KIF6, SMU1, DGAT2, RMND5B

Transcription factor: TFAP4 (transcription factor AP-4)
